microRNA set: subapical part of cell (GO:0120219)
Species: Mus musculus
Database: miEAA, GO Annotations indirect mature

microRNAs (9):
mmu-miR-124-3p, mmu-miR-15a-5p, mmu-miR-19b-3p, mmu-miR-223-3p, mmu-miR-26a-5p, mmu-miR-297a-5p, mmu-miR-324-3p, mmu-miR-7b-5p, mmu-miR-9-5p
